miR-329-3p/362-3p (seed ACACACC)
Homo sapiens, TargetScanHuman 8.0

Members: hsa-miR-329-3p AACACACCUGGUUAACCUCUUU; hsa-miR-362-3p AACACACCUAUUCAAGGAUUCA

Method: default predictions from seed matches in 3' UTRs; a lower score predicts stronger repression

Cumulative weighted context++ score -0.4 or lower (28):
AC068987.1, ADAD1, CPA4, ERH, FXR2, HACD2, HP, HPR, KDM5C, KRIT1, LBH, LINC01620, MCAM, METTL9, PLAT, PLEKHG7, POU2F1, RPE, RTL5, SFXN2, SHB, SLC35A1, SMNDC1, SOX17, SYTL4,
TMEM178B, TOR3A, ZBTB35

Score from -0.4 to -0.2 (72):
- AKAP1 (A-kinase anchoring protein 1)
- ALDOA (aldolase, fructose-bisphosphate A)
- ALKBH5 (alkB homolog 5, RNA demethylase)
- ARHGAP21 (Rho GTPase activating protein 21)
- ARL4A (ARF like GTPase 4A)
- BCLAF1 (BCL2 associated transcription factor 1)
- BMERB1 (bMERB domain containing 1)
- BMF (Bcl2 modifying factor)
- CHD7 (chromodomain helicase DNA binding protein 7)
- CHRM3 (cholinergic receptor muscarinic 3)
- CRMP1 (collapsin response mediator protein 1)
- DAAM1 (dishevelled associated activator of morphogenesis 1)
- DLGAP4 (DLG associated protein 4)
- DRC5 (dynein regulatory complex subunit 5)
- DUSP10 (dual specificity phosphatase 10)
- DYNLL2 (dynein light chain LC8-type 2)
- E2F1 (E2F transcription factor 1)
- EBPL (EBP like)
- ERGIC1 (endoplasmic reticulum-golgi intermediate compartment 1)
- FAM53C (family with sequence similarity 53 member C)
- FBXO45 (F-box protein 45)
- G3BP1 (G3BP stress granule assembly factor 1)
- GGA1 (golgi associated, gamma adaptin ear containing, ARF binding protein 1)
- GIGYF1 (GRB10 interacting GYF protein 1)
- H3-3B (H3.3 histone B)
- IGDCC3 (immunoglobulin superfamily DCC subclass member 3)
- INHBB (inhibin subunit beta B)
- IRF2BPL (interferon regulatory factor 2 binding protein like)
- KCTD11 (potassium channel tetramerization domain containing 11)
- KPNA4 (karyopherin subunit alpha 4)
- LHX9 (LIM homeobox 9)
- LMOD2 (leiomodin 2)
- MGAT3 (beta-1,4-mannosyl-glycoprotein 4-beta-N-acetylglucosaminyltransferase)
- NAA50 (N-alpha-acetyltransferase 50, NatE catalytic subunit)
- NET1 (neuroepithelial cell transforming 1)
- ODR4 (odr-4 GPCR localization factor homolog)
- OLA1 (Obg like ATPase 1)
- OPCML (opioid binding protein/cell adhesion molecule like)
- PAM (peptidylglycine alpha-amidating monooxygenase)
- PANX2 (pannexin 2)
- PCGF3 (polycomb group ring finger 3)
- PDE5A (phosphodiesterase 5A)
- PHF21A (PHD finger protein 21A)
- PPFIA4 (PPFI scaffold protein A4)
- PRKACB (protein kinase cAMP-activated catalytic subunit beta)
- PRR7 (proline rich 7, synaptic)
- PTBP2 (polypyrimidine tract binding protein 2)
- PTPN1 (protein tyrosine phosphatase non-receptor type 1)
- PTPRJ (protein tyrosine phosphatase receptor type J)
- RGMB (repulsive guidance molecule BMP co-receptor b)
- RNF19B (ring finger protein 19B)
- RP11-1055B8.7
- RTF1 (RTF1 homolog, Paf1/RNA polymerase II complex component)
- SLC6A6 (solute carrier family 6 member 6)
- SPCS2 (signal peptidase complex subunit 2)
- SPRING1 (SREBF pathway regulator in golgi 1)
- SRGAP3 (SLIT-ROBO Rho GTPase activating protein 3)
- SRSF4 (serine and arginine rich splicing factor 4)
- SSX2IP (SSX family member 2 interacting protein)
- TATDN2 (TatD DNase domain containing 2)
- TENT4B (terminal nucleotidyltransferase 4B)
- TGFBI (transforming growth factor beta induced)
- TIPE3 (TNF alpha induced protein 8 like 3)
- TNRC6B (trinucleotide repeat containing adaptor 6B)
- TOB2 (transducer of ERBB2, 2)
- USF2 (upstream transcription factor 2, c-fos interacting)
- VAMP7 (vesicle associated membrane protein 7)
- VSX2 (visual system homeobox 2)
- WAPL (WAPL cohesin release factor)
- WDR82 (WD repeat domain 82)
- ZBTB18 (zinc finger and BTB domain containing 18)
- ZC3H10 (zinc finger CCCH-type containing 10)

Score weaker than -0.2, or not scored (259):
RIOX2, CNOT6L, ARL8A, ANKRD17, ASS1, WNT1, TIMM10, KMT2D, DOK6, EIF4G1, CCNT1, TAF13, GABRB2, KLF12, PDE3A, N4BP3, PMF1-BGLAP, ZCCHC24, KCNS2, PCDHA8, BTBD3, PCDHA5, PRKCA, NUFIP2, DPYSL5,
SIK2, ZBTB39, PHB1, ASAH2, BAMBI, DENND5B, UNC45B, PRUNE2, DNMT3A, WIPF2, RNF157, TTC7A, PRP4K, SMAD6, UQCC1, SLF2, PAX2, SSR1, CYB5R2, PTEN, RNF216, BMP2, ARK2C, HIPK1, FAM168A,
MATR3, DPYSL3, PAX5, AGPAT5, KCMF1, PDS5A, BMPR2, ATXN1, SP1, RBM33, PCDHAC1, GPC4, PCDHA7, CUL2, ZFX, AKIRIN1, NAA15, PCDHA11, ESRRG, IL6ST, PTGR2, NRF1, NLK, CD177, WNT3,
ANKRD52, SYNGAP1, HSPA13, RP11-766F14.2, NBEAL1, TARDBP, DGKH, MLST8, ZER1, ZBTB20, NXF1, MAPK1, CSNK1G3, YARS2, SOCS7, NTPCR, VANGL2, RP11-422N16.3, MTSS2, TADA2A, ZNF281, CELF6, IPO5, L1CAM, VHL,
CPEB4, ENSA, FAM204A, TP53INP2, PCDHA9, NCKAP1, BAIAP3, PMEPA1, SNX8, PCDHA3, ATP11A, PRR12, ZBTB14, ZDHHC5, GRIN2B, PEA15, BCL7A, MFSD2A, TRIM33, KDM5A, PCDHA12, SOCS6, HHIP, ERI3, CTNND1,
UNC5D, SOX4, FBXO41, RGP1, PRELP, VAPA, AHNAK, TRERF1, NPNT, SACK1F, SPEN, SLIT2, MON2, RAB6B, MYLK, SLC44A1, CSRNP3, CHD5, CD180, PAPPA, MSL1, NCOA1, CADM1, PCDHA4, SHLD1,
ZDHHC18, PDE10A, JDP2, MAP2K6, ENTPD7, ZFHX4, PCSK2, MBD5, TSPAN5, PHB2, PTPN9, NDUFAF3, NUMBL, LARP4B, PCDHA10, SMARCAD1, DDX19A, AP3B1, DCUN1D3, TXLNA, HIPK3, PDE4D, PCDHAC2, NNMT, MED14,
ONECUT2, SMYD1, PCDHA6, DPYSL2, PEG10, PFKFB2, MRRF, KHNYN, ASXL3, TLN2, ADRA2B, PLAA, DDX6, ELF4, PCDHA13, ADAM17, RNF217, ABCA12, FOXK1, RBPMS, DSTYK, KIF2A, SLC43A2, PCDHA1, SLC8A2,
HMGN3, SBF1, AC012215.1, FITM2, FAXC, SERBP1, CDC73, BRD4, PCDHA2, SLC8A1, CHST15, BRWD3, CNNM2, THRB, WDR77, CSNK2A1, SEC63, SSH1, TOPBP1, PHAF1, DNAJC5, NLGN2, AC007375.1, PCDHB16, CAPZB,
ADCY9, RNF24, SMAD2, GAS7, PABPN1, DAPK1, PDHB, KIF5A, DCX, CCDC71L, GLUD2, CDK12, CASZ1, FAT3, UNK, ZC3H7B, CHRDL1, MYADM, ANKFY1, GATAD2A, FBN1, EGFLAM, SLC23A2, RABL3, BLCAP,
HOXA3, RNF214, DDX19B, TMEM245, ZZZ3, PRDM11, OSBPL10, PTPRG, TPRA1
